Abnormality of the sense of smell
Homo sapiens, Human Phenotype Ontology gene annotations

An anomaly in the ability to perceive and distinguish scents (odors).

Identifier: HP:0004408
Synonyms: Abnormal sense of smell; Abnormality of olfaction; Smell defect
Parent terms: is a Abnormality of the nose; is a Abnormal nervous system physiology
Child terms with annotated genes: Anosmia (49); Hyposmia (55); Phantosmia (3); Parosmia (1)

Genes with this phenotype in their diseases (47):
- AKT1 (AKT serine/threonine kinase 1): Meningioma (ORPHA:2495, occasional)
- ARL6 (ARF like GTPase 6): Bardet-Biedl syndrome (ORPHA:110, frequent)
- ATP7A (ATPase copper transporting alpha): Occipital horn syndrome (ORPHA:198, frequent)
- BAP1 (BRCA1 associated deubiquitinase 1): Meningioma (ORPHA:2495, occasional)
- BBIP1 (BBSome interacting protein 1): Bardet-Biedl syndrome (ORPHA:110, frequent)
- BBS1 (Bardet-Biedl syndrome 1): Bardet-Biedl syndrome (ORPHA:110, frequent)
- BBS10 (Bardet-Biedl syndrome 10): Bardet-Biedl syndrome (ORPHA:110, frequent)
- BBS12 (Bardet-Biedl syndrome 12): Bardet-Biedl syndrome (ORPHA:110, frequent)
- BBS2 (Bardet-Biedl syndrome 2): Bardet-Biedl syndrome (ORPHA:110, frequent)
- BBS4 (Bardet-Biedl syndrome 4): Bardet-Biedl syndrome (ORPHA:110, frequent)
- BBS5 (Bardet-Biedl syndrome 5): Bardet-Biedl syndrome (ORPHA:110, frequent)
- BBS7 (Bardet-Biedl syndrome 7): Bardet-Biedl syndrome (ORPHA:110, frequent)
- BBS9 (Bardet-Biedl syndrome 9): Bardet-Biedl syndrome (ORPHA:110, frequent)
- CEP19 (centrosomal protein 19): Bardet-Biedl syndrome (ORPHA:110, frequent)
- CEP290 (centrosomal protein 290): Bardet-Biedl syndrome (ORPHA:110, frequent)
- CFAP418 (cilia and flagella associated protein 418): Bardet-Biedl syndrome (ORPHA:110, frequent)
- HTT (huntingtin): Huntington disease (ORPHA:399, frequent)
- HYLS1 (HYLS1 centriolar and ciliogenesis associated): Hydrolethalus (ORPHA:2189, frequent)
- IFT172 (intraflagellar transport 172): Bardet-Biedl syndrome (ORPHA:110, frequent)
- IFT27 (intraflagellar transport 27): Bardet-Biedl syndrome (ORPHA:110, frequent)
- IFT74 (intraflagellar transport 74): Bardet-Biedl syndrome (ORPHA:110, frequent)
- KIF7 (kinesin family member 7): Hydrolethalus (ORPHA:2189, frequent)
- LZTFL1 (leucine zipper transcription factor like 1): Bardet-Biedl syndrome (ORPHA:110, frequent)
- MKKS (MKKS centrosomal shuttling protein): Bardet-Biedl syndrome (ORPHA:110, frequent)
- MKS1 (MKS transition zone complex subunit 1): Bardet-Biedl syndrome (ORPHA:110, frequent)
- NF2 (NF2, moesin-ezrin-radixin like (MERLIN) tumor suppressor): Meningioma (ORPHA:2495, occasional)
- NPHP1 (nephrocystin 1): Bardet-Biedl syndrome (ORPHA:110, frequent)
- PDGFB (platelet derived growth factor subunit B): Meningioma (ORPHA:2495, occasional)
- PIK3CA (phosphatidylinositol-4,5-bisphosphate 3-kinase catalytic subunit alpha): Meningioma (ORPHA:2495, occasional)
- PLXND1 (plexin D1): Moebius syndrome (ORPHA:570, occasional)
- PTCH1 (patched 1): Gorlin syndrome (ORPHA:377, occasional)
- PTCH2 (patched 2): Gorlin syndrome (ORPHA:377, occasional)
- REV3L (REV3 like, DNA directed polymerase zeta catalytic subunit): Moebius syndrome (ORPHA:570, occasional)
- SCAPER (S-phase cyclin A associated protein in the ER): Bardet-Biedl syndrome (ORPHA:110, frequent)
- SCLT1 (sodium channel and clathrin linker 1): Bardet-Biedl syndrome (ORPHA:110, frequent)
- SDCCAG8 (SHH signaling and ciliogenesis regulator SDCCAG8): Bardet-Biedl syndrome (ORPHA:110, frequent)
- SLC2A3 (solute carrier family 2 member 3): Huntington disease (ORPHA:399, frequent)
- SMARCB1 (SWI/SNF related BAF chromatin remodeling complex subunit B1): Meningioma (ORPHA:2495, occasional)
- SMARCE1 (SWI/SNF related BAF chromatin remodeling complex subunit E1): Meningioma (ORPHA:2495, occasional)
- SMO (smoothened, frizzled class receptor): Meningioma (ORPHA:2495, occasional)
- SOX9 (SRY-box transcription factor 9): Campomelic dysplasia (ORPHA:140, occasional)
- SUFU (SUFU negative regulator of hedgehog signaling): Gorlin syndrome (ORPHA:377, occasional); Meningioma (ORPHA:2495, occasional)
- TERT (telomerase reverse transcriptase): Meningioma (ORPHA:2495, occasional)
- TRAF7 (TNF receptor associated factor 7): Meningioma (ORPHA:2495, occasional)
- TRIM32 (tripartite motif containing 32): Bardet-Biedl syndrome (ORPHA:110, frequent)
- TTC8 (tetratricopeptide repeat domain 8): Bardet-Biedl syndrome (ORPHA:110, frequent)
- WDPCP (WD repeat containing planar cell polarity effector): Bardet-Biedl syndrome (ORPHA:110, frequent)

Genes in whose patients this phenotype was looked for and not seen (29):
- KISS1R : hypogonadotropic hypogonadism 7 with or without anosmia (OMIM:146110, 0/2)
- TACR3 : hypogonadotropic hypogonadism 7 with or without anosmia (OMIM:146110, 0/2)
- SOX10 : hypogonadotropic hypogonadism 7 with or without anosmia (OMIM:146110, 0/2)
- SPRY4 : hypogonadotropic hypogonadism 7 with or without anosmia (OMIM:146110, 0/2)
- ANOS1 : hypogonadotropic hypogonadism 7 with or without anosmia (OMIM:146110, 0/2)
- HS6ST1 : hypogonadotropic hypogonadism 7 with or without anosmia (OMIM:146110, 0/2)
- AXL (AXL receptor tyrosine kinase): hypogonadotropic hypogonadism 7 with or without anosmia (OMIM:146110, 0/2)
- FSHB : hypogonadotropic hypogonadism 24 without anosmia (OMIM:229070, 0/1)
- DMXL2 (Dmx like 2): polyendocrine-polyneuropathy syndrome (OMIM:616113, 0/3)
- WDR11 : hypogonadotropic hypogonadism 7 with or without anosmia (OMIM:146110, 0/2)
- FEZF1 : hypogonadotropic hypogonadism 7 with or without anosmia (OMIM:146110, 0/2)
- PROK2 : hypogonadotropic hypogonadism 7 with or without anosmia (OMIM:146110, 0/2)
- SEMA3E : hypogonadotropic hypogonadism 7 with or without anosmia (OMIM:146110, 0/2)
- KISS1 (KiSS-1 metastasis suppressor): hypogonadotropic hypogonadism 7 with or without anosmia (OMIM:146110, 0/2)
- PROKR2 : hypogonadotropic hypogonadism 7 with or without anosmia (OMIM:146110, 0/2)
- GNRHR (gonadotropin releasing hormone receptor): hypogonadotropic hypogonadism 7 with or without anosmia (OMIM:146110, 0/2)
- FLRT3 : hypogonadotropic hypogonadism 7 with or without anosmia (OMIM:146110, 0/2)
- CHD7 : hypogonadotropic hypogonadism 7 with or without anosmia (OMIM:146110, 0/2)
- NSMF : hypogonadotropic hypogonadism 7 with or without anosmia (OMIM:146110, 0/2)
- FGF17 : hypogonadotropic hypogonadism 7 with or without anosmia (OMIM:146110, 0/2)
- LHB (luteinizing hormone subunit beta): hypogonadotropic hypogonadism 23 with or without anosmia (OMIM:228300, 0/2)
- CCDC141 : hypogonadotropic hypogonadism 7 with or without anosmia (OMIM:146110, 0/2)
- GNRH1 : hypogonadotropic hypogonadism 7 with or without anosmia (OMIM:146110, 0/2)
- SRA1 (steroid receptor RNA activator 1): hypogonadotropic hypogonadism 7 with or without anosmia (OMIM:146110, 0/2)
- FGF8 : hypogonadotropic hypogonadism 7 with or without anosmia (OMIM:146110, 0/2)
- TAC3 : hypogonadotropic hypogonadism 7 with or without anosmia (OMIM:146110, 0/2)
- DUSP6 : hypogonadotropic hypogonadism 7 with or without anosmia (OMIM:146110, 0/2)
- SEMA3A : hypogonadotropic hypogonadism 7 with or without anosmia (OMIM:146110, 0/2)
- FGFR1 : hypogonadotropic hypogonadism 7 with or without anosmia (OMIM:146110, 0/2)

Further genes annotated to more specific terms (76):
ADCY3, ANK1, ANOS1, ARNT2, ARSL, ATP13A2, ATP7B, CCDC141, CHD7, DCC, DDX6, DNAI1, DNAJC13, DNAJC6, DUSP6, EIF4G1, EMX2, EPG5, FEZF1, FGF10, FGF17, FGF8, FGFR1, FGFR2, FGFR3,
FLRT3, FSHB, GBA1, GIGYF2, GNRH1, HESX1, HS6ST1, HTRA2, IL17RD, KISS1R, LGI1, LRRK2, MFN2, MICAL1, NDNF, NSMF, OTX2, PARK7, PEX7, PHYH, PINK1, PODXL, PRKN, PROK2, PROKR2,
PTPN11, RAB32, RAB3A, RELN, SCN9A, SCP2, SEMA3A, SEMA3E, SHH, SLC39A14, SMCHD1, SNCA, SOX10, SOX2, SOX3, SPRY4, SYNJ1, TAC3, TACR3, TCF12, TRANK1, TSHZ1, UCHL1, VPS13C, VPS35,
WDR11
